diacylglycerol catabolic process
Rattus norvegicus, Gene Ontology annotations

The chemical reactions and pathways resulting in the breakdown of diacylglycerol, a glyceride in which any two of the R groups (positions not specified) are acyl groups while the remaining R group can be either H or an alkyl group.

Identifier: GO:0046340
Synonyms: diacylglycerol breakdown; diacylglycerol catabolism; diacylglycerol degradation; diglyceride catabolism
Parent terms: is a diacylglycerol metabolic process; is a acylglycerol catabolic process
Aspect: biological process
Evidence codes: IBA biological aspect of ancestor; IDA direct assay; IEA electronic annotation; ISO sequence orthology; ISS sequence or structural similarity

Genes annotated directly (7):
- Aadac (arylacetamide deacetylase): involved in, IBA; ISO
- Apoa2 (apolipoprotein A2): involved in, ISO
- Dagla (diacylglycerol lipase, alpha): involved in, ISS; IBA; IEA; ISO
- Daglb (diacylglycerol lipase, beta): involved in, IBA
- Dgkd (diacylglycerol kinase, delta): involved in, ISO
- Lipe (lipase E, hormone sensitive type): acts upstream of or within, ISO | involved in, ISS; ISO
- Plb1 (phospholipase B1): involved in, IDA PMID:9442064
